# bone tissue

Organism: Danio rerio
Source: ZFIN single-gene phenotypes, by affected structure or process
Aspect: zebrafish anatomy

Skeletal tissue with a collagen-rich extracellular matrix vascularized, mineralized with hydroxyapatite and typically including osteocytes located in lacunae that communicate with one another by cell processes (in canaliculi). Bone is deposited by osteoblasts.

Genes whose perturbation gives this phenotype (12):
- b3galt6 (beta-1,3-galactosyltransferase 6): (chondroitin sulfate decreased amount) b3galt6<cmg20/cmg20> ZDB-PUB-201229-37
- col1a1a (collagen, type I, alpha 1a): (collagen type I trimer physical quality) col1a1a<dc124/+> ZDB-PUB-170508-2
- kl (klotho): (located in pharyngeal arch 3-7) kl<zf3212/zf3212> (TU) ZDB-PUB-190912-13
- lats2 (large tumor suppressor kinase 2): (nerve sheath tumor increased amount) lats2<mw87/mw87> ZDB-PUB-190828-3
- lrp5 (low density lipoprotein receptor-related protein 5): (phosphate decreased amount) AB + CRISPR3-lrp5 ZDB-PUB-210507-19; (calcium cation decreased amount) AB + CRISPR3-lrp5 ZDB-PUB-210507-19; (magnesium cation decreased amount) AB + CRISPR3-lrp5 ZDB-PUB-210507-19; 3 more
- mpp7a (MAGUK p55 scaffold protein 7a): (decreased mass density) WT + MO1-mpp7a ZDB-PUB-120105-46
- neu1 (neuraminidase 1): (decreased amount) neu1<zf3377/zf3377> (RW) ZDB-PUB-200721-3
- plod2 (procollagen-lysine, 2-oxoglutarate 5-dioxygenase 2): (surrounding notochord) plod2<sa1768/sa1768> ZDB-PUB-160820-2; (increased amount) plod2<sa1768/sa1768> ZDB-PUB-160820-2
- rabl3 (RAB, member of RAS oncogene family-like 3): (mineralized) rabl3<zf3183/zf3183> ZDB-PUB-190814-13
- srebf1 (sterol regulatory element binding transcription factor 1): (decreased mass density) srebf1<biu101/biu101> (AB) ZDB-PUB-201020-51
- stat3 (signal transducer and activator of transcription 3 (acute-phase response factor)): (decreased amount) stat3<zf3574/zf3574> (AB) ZDB-PUB-220801-3; (decreased volume) stat3<stl27/stl27> ZDB-PUB-170222-3; (increased amount) stat3<zf3574/zf3574> (AB) ZDB-PUB-220801-3
- wnt16 (wingless-type MMTV integration site family, member 16): (decreased mass density) wnt16<zf3561/zf3561> (AB) ZDB-PUB-210703-25

Further genes annotated to more specific terms (1):
- wrn (WRN RecQ like helicase)

Identifier: ZFA:0005621
Parent terms: is a skeletal tissue
Child terms with annotated genes: lacunocanalicular system (2)
